Organism: Gallus gallus
Source: Gene Ontology annotations
Aspect: biological process
Evidence codes: IEA electronic annotation

Genes annotated directly (2):
- LRPAP1 (LDL receptor related protein associated protein 1): involved in, IEA
- SREBF2 (sterol regulatory element binding transcription factor 2): involved in, IEA

GO term: negative regulation of amyloid-beta clearance
Any process that stops, prevents or reduces the frequency, rate or extent of amyloid-beta clearance.
Identifier: GO:1900222
Synonyms: down regulation of beta-amyloid clearance; down-regulation of beta-amyloid clearance; downregulation of beta-amyloid clearance; negative regulation of beta-amyloid clearance
Parent terms: is a negative regulation of multicellular organismal process; is a regulation of amyloid-beta clearance
Regulates: negatively regulates amyloid-beta clearance
